# negative regulation of translational initiation

Organism: Homo sapiens
Source: Harmonizome dataset GO Biological Process Annotations 2025
Set type: biological process
Association: gene-biological process associations from curated gene annotations
Measurement: association by literature curation

Any process that stops, prevents, or reduces the frequency, rate or extent of translational initiation. (Gene Ontology, GO_0045947)

Genes (19):
- AGO2 (argonaute RISC catalytic component 2)
- C8orf88 (chromosome 8 open reading frame 88)
- EIF2AK1 (eukaryotic translation initiation factor 2 alpha kinase 1)
- EIF2AK3 (eukaryotic translation initiation factor 2 alpha kinase 3)
- EIF2AK4 (eukaryotic translation initiation factor 2 alpha kinase 4)
- EIF3E (eukaryotic translation initiation factor 3 subunit E)
- EIF4E2 (eukaryotic translation initiation factor 4E family member 2)
- EIF4EBP1 (eukaryotic translation initiation factor 4E binding protein 1)
- EIF4EBP2 (eukaryotic translation initiation factor 4E binding protein 2)
- EIF4EBP3 (eukaryotic translation initiation factor 4E binding protein 3)
- FMR1 (fragile X messenger ribonucleoprotein 1)
- GIGYF2 (GRB10 interacting GYF protein 2)
- LARP1 (La ribonucleoprotein 1, translational regulator)
- PAIP2 (poly(A) binding protein interacting protein 2)
- PAIP2B (poly(A) binding protein interacting protein 2B)
- RBM4 (RNA binding motif protein 4)
- SCRIB (scribble planar cell polarity protein)
- TPR (translocated promoter region, nuclear basket protein)
- ZNF598 (zinc finger protein 598, E3 ubiquitin ligase)

Link: http://amigo.geneontology.org/amigo/term/GO:0045947
